Organism: Homo sapiens
Source: Rat Genome Database disease ontology annotations
Evidence codes: IAGP association of genotype and phenotype

Genes annotated directly (1):
- POU4F1 (POU class 4 homeobox 1): IAGP from OMIM

Disease: ATAXIA, INTENTION TREMOR, AND HYPOTONIA SYNDROME, CHILDHOOD-ONSET
This disease is a neurodevelopmental disorder characterized by delayed walking due to ataxia, intention tremor, and hypotonia apparent from early childhood. Affected individuals have global developmental delay with mildly impaired intellectual development and speech delay or learning disabilities.
Identifier: DOID:9006671
Synonyms: ATITHS; childhood-onset ataxia, intention tremor, and hypotonia syndrome; POU4F1-RELATED CONDITION
Parent terms: is a Tremor; is a Ataxia; is a Muscle Hypotonia
